GO term: ventricular trabecula myocardium morphogenesis
Species: Mus musculus
Database: Gene Ontology annotations
Description: The process in which the anatomical structures of the trabecular cardiac ventricle muscle are generated and organized.
Identifier: GO:0003222
Parent terms: is a ventricular cardiac muscle tissue morphogenesis; is a heart trabecula morphogenesis
Aspect: biological process
Evidence codes: IGI genetic interaction; IMP mutant phenotype; ISO sequence orthology

Genes annotated directly (17):
- Bmpr1a (bone morphogenetic protein receptor, type 1A): involved in, IMP PMID:11854453; IMP PMID:15073157
- Ccm2l (cerebral cavernous malformation 2-like): acts upstream of or within, IGI with Heg1 (results in morphogenesis of primitive ventricle) PMID:22898778
- Chd7 (chromodomain helicase DNA binding protein 7): acts upstream of or within, IMP PMID:26102480
- Dll4 (delta like canonical Notch ligand 4): involved in, IMP PMID:15466159
- Eng (endoglin): involved in, IMP PMID:19703439
- Foxh1 (forkhead box H1): involved in, IMP PMID:15363409
- Heg1 (heart development protein with EGF-like domains 1): acts upstream of or within, IGI with Ccm2l (results in morphogenesis of primitive ventricle) PMID:22898778
- Hey1 (hairy/enhancer-of-split related with YRPW motif 1): acts upstream of or within, IGI with Hey2 PMID:15680351
- Hey2 (hairy/enhancer-of-split related with YRPW motif 2): acts upstream of or within, IGI with Hey1 PMID:15680351
- Med1 (mediator complex subunit 1): involved in, IMP PMID:11724781
- Nkx2-5 (NK2 homeobox 5): acts upstream of or within, IMP PMID:15109497
- Notch1 (notch 1): involved in, IMP PMID:17336907
- Nrg1 (neuregulin 1): involved in, ISO
- Rbpj (recombination signal binding protein for immunoglobulin kappa J region): involved in, IMP PMID:17336907
- Tgfb2 (transforming growth factor, beta 2): involved in, IMP PMID:9217007
- Tgfbr1 (transforming growth factor, beta receptor I): involved in, IMP PMID:18718461
- Ube4b (ubiquitination factor E4B): acts upstream of or within, IMP PMID:16314518
